# histone H2A acetyltransferase activity

Organism: Homo sapiens
Source: Gene Ontology annotations
Aspect: molecular function
Evidence codes: IBA biological aspect of ancestor; IDA direct assay; IEA electronic annotation

Catalysis of the reaction: acetyl-CoA + histone H2A L-lysine = CoA + histone H2A N6-acetyl-L-lysine.

Genes annotated directly (3):
- ING3 (inhibitor of growth family member 3): contributes to, IDA PMID:16387653
- KAT5 (lysine acetyltransferase 5): enables, IDA PMID:10966108; IDA PMID:27153538
- NAA40 (N-alpha-acetyltransferase 40, NatD catalytic subunit): enables, IDA PMID:25619998; IEA; IBA

Complexes and other annotated entities (1):
- NuA4 histone acetyltransferase complex: enables, IDA PMID:27153538

Identifier: GO:0043998
Synonyms: H2A histone acetylase activity; H2A histone acetyltransferase activity; H2A histone lysine N-acetyltransferase activity
Parent terms: is a histone acetyltransferase activity
Child terms with annotated genes: histone H2AK5 acetyltransferase activity (1)
